Gene set: hsa-miR-518b
Species: Homo sapiens
Database: Harmonizome dataset TargetScan Predicted Conserved microRNA Targets
Link: http://www.targetscan.org/cgi-bin/targetscan/vert_70/targetscan.cgi?mirg=hsa-miR-518b
Set type: microRNA
Association: target gene-microRNA associations predicted using conserved miRNA seed sequences
Measurement: association by computational motif search

Genes (35):
- NSG2 (neuronal vesicle trafficking associated 2)
- TSN (translin)
- WDR1 (WD repeat domain 1)
- EGR1 (early growth response 1)
- ZNF608 (zinc finger protein 608)
- TEAD3 (TEA domain transcription factor 3)
- ZNF282 (zinc finger protein 282)
- MYOD1 (myogenic differentiation 1)
- NACC2 (NACC family member 2)
- TFE3 (transcription factor binding to IGHM enhancer 3)
- PTPRU (protein tyrosine phosphatase receptor type U)
- CPEB1 (cytoplasmic polyadenylation element binding protein 1)
- RAP1B (RAP1B, member of RAS oncogene family)
- PRICKLE2 (prickle planar cell polarity protein 2)
- WNK1 (WNK lysine deficient protein kinase 1)
- OTP (orthopedia homeobox)
- MTCH2 (mitochondrial carrier 2)
- FAXC (failed axon connections homolog, metaxin like GST domain containing)
- STK4 (serine/threonine kinase 4)
- SPATS2L (spermatogenesis associated serine rich 2 like)
- KCNK12 (potassium two pore domain channel subfamily K member 12)
- SNN (stannin)
- NFE2L1 (NFE2 like bZIP transcription factor 1)
- CCNL2 (cyclin L2)
- NSD1 (nuclear receptor binding SET domain protein 1)
- HOXA3 (homeobox A3)
- HOXC8 (homeobox C8)
- TBC1D10B (TBC1 domain family member 10B)
- OTX1 (orthodenticle homeobox 1)
- TFAP2A (transcription factor AP-2 alpha)
- BCL9L (BCL9 like)
- RPS6KA3 (ribosomal protein S6 kinase A3)
- PIP4K2A (phosphatidylinositol-5-phosphate 4-kinase type 2 alpha)
- TGFBR3 (transforming growth factor beta receptor 3)
- HELZ (helicase with zinc finger)
